Organism: Mus musculus
Source: miEAA, GO Annotations indirect mature

microRNAs (75):
mmu-miR-1896, mmu-miR-1903, mmu-miR-3064-5p, mmu-miR-7b-5p, mmu-miR-298-5p, mmu-miR-339-5p, mmu-miR-30e-5p, mmu-miR-1971, mmu-miR-106b-5p, mmu-miR-410-3p, mmu-miR-466d-3p, mmu-miR-421-3p, mmu-miR-706, mmu-miR-694, mmu-miR-337-3p, mmu-miR-5135, mmu-miR-876-5p, mmu-miR-301b-3p, mmu-miR-709, mmu-miR-683, mmu-miR-363-5p, mmu-miR-101a-3p, mmu-miR-9-5p, mmu-miR-804, mmu-miR-21a-5p,
mmu-miR-324-3p, mmu-miR-340-5p, mmu-miR-223-3p, mmu-miR-467g, mmu-miR-192-5p, mmu-miR-541-5p, mmu-miR-26a-5p, mmu-miR-297b-3p, mmu-miR-466e-3p, mmu-miR-1199-5p, mmu-miR-15a-5p, mmu-miR-543-3p, mmu-miR-546, mmu-miR-124-3p, mmu-miR-344d-3p, mmu-miR-26b-5p, mmu-miR-466a-3p, mmu-miR-207, mmu-miR-10a-5p, mmu-miR-129-2-3p, mmu-miR-466n-3p, mmu-miR-452-3p, mmu-miR-212-3p, mmu-miR-195a-5p, mmu-miR-362-5p,
mmu-miR-129-5p, mmu-miR-17-5p, mmu-miR-499-3p, mmu-miR-204-5p, mmu-miR-431-5p, mmu-miR-124-5p, mmu-miR-10b-5p, mmu-miR-149-5p, mmu-miR-3089-5p, mmu-miR-3085-3p, mmu-miR-3569-3p, mmu-miR-320-3p, mmu-miR-505-3p, mmu-miR-344e-3p, mmu-miR-1195, mmu-miR-1981-5p, mmu-miR-669m-3p, mmu-miR-497a-5p, mmu-miR-132-3p, mmu-miR-1934-5p, mmu-miR-467f, mmu-miR-717, mmu-miR-669e-5p, mmu-miR-129-1-3p, mmu-miR-5099

microRNA set: embryo implantation (GO:0007566)
